Relations of Homo sapiens TRIM73 in curated interaction databases, through Pathway Commons

TRIM73 interacts with ARID5A (BioGRID) [PMID 32296183]; BEX2 (BioGRID) [PMID 32296183]; C9orf72 (BioGRID) [PMID 32296183]; DDIT4L (BioGRID) [PMID 32296183]; DDX39A (BioGRID) [PMID 32393512]; FHL2 (BioGRID) [PMID 32296183]; GNG3 (BioGRID) [PMID 32296183]; HGS (BioGRID) [PMID 32296183]; HSP90AA1 (BioGRID) [PMID 22939624]; HSP90AB1 (IntAct) [PMID 22939624]; KRT34 (BioGRID) [PMID 32296183]; NTAQ1 (BioGRID) [PMID 32296183]; OIP5 (BioGRID) [PMID 32296183]; PNMA1 (BioGRID) [PMID 32296183]; POU6F2 (BioGRID) [PMID 32296183]; PRR35 (BioGRID) [PMID 32296183]; PSMF1 (BioGRID) [PMID 32296183]; RUSC1 (BioGRID) [PMID 32296183]; TASOR2 (BioGRID) [PMID 32296183]; TTC23 (BioGRID) [PMID 32296183]; YPEL3 (BioGRID) [PMID 32296183].